negative regulation of lymphocyte proliferation
Sus scrofa, Gene Ontology annotations

Any process that stops, prevents or reduces the rate or extent of lymphocyte proliferation.

Identifier: GO:0050672
Synonyms: down regulation of lymphocyte proliferation; down-regulation of lymphocyte proliferation; downregulation of lymphocyte proliferation
Parent terms: is a negative regulation of mononuclear cell proliferation; is a regulation of lymphocyte proliferation; is a negative regulation of lymphocyte activation
Regulates: negatively regulates lymphocyte proliferation
Child terms with annotated genes: negative regulation of B cell proliferation (6); negative regulation of T cell proliferation (26)
Aspect: biological process
Evidence codes: IEA electronic annotation

Genes annotated directly (1):
- SOX11 (SRY-box transcription factor 11): involved in, IEA

Further genes annotated to more specific terms (31):
A0A8W4FF84, ARG1, ARG2, ATM, CD274, CTLA4, DLG5, FOXJ1, FOXP3, GLMN, GPNMB, HAVCR2, IHH, LAPTM5, LGALS9, MNDA, PDCD1LG2, PLA2G2A, PLA2G2D, PLA2G2F, PLA2G5, PRKAR1A, PTPN11, RC3H1, SCRIB,
TMEM131L, TNFRSF13B, TYROBP, VSIG4, VTCN1, ZBTB7B
